# magnetic

Organism: Homo sapiens
Source: Harmonizome dataset GeneRIF Biological Term Annotations
Set type: biological term
Association: gene-biological term associations from literature-supported statements describing functions of genes
Measurement: association by literature curation

Genes (109):
- ALB (albumin)
- APLN (apelin)
- APLNR (apelin receptor)
- APOE (apolipoprotein E)
- APP (amyloid beta precursor protein)
- ASF1A (anti-silencing function 1A histone chaperone)
- ATXN1 (ataxin 1)
- B2M (beta-2-microglobulin)
- BCL10 (BCL10 immune signaling adaptor)
- BDNF (brain derived neurotrophic factor)
- BTC (betacellulin)
- BTRC (beta-transducin repeat containing E3 ubiquitin protein ligase)
- CALM1 (calmodulin 1)
- CARD11 (caspase recruitment domain family member 11)
- CCL21 (C-C motif chemokine ligand 21)
- CDC37 (cell division cycle 37, HSP90 cochaperone)
- CDKN2A (cyclin dependent kinase inhibitor 2A)
- COL9A2 (collagen type IX alpha 2 chain)
- CREB1 (cAMP responsive element binding protein 1)
- CSRP3 (cysteine and glycine rich protein 3)
- CXCR4 (C-X-C motif chemokine receptor 4)
- DES (desmin)
- DHX36 (DEAH-box helicase 36)
- DRD2 (dopamine receptor D2)
- EGF (epidermal growth factor)
- EGFR (epidermal growth factor receptor)
- EPAS1 (endothelial PAS domain protein 1)
- ERBB2 (erb-b2 receptor tyrosine kinase 2)
- ERCC1 (ERCC excision repair 1, endonuclease non-catalytic subunit)
- ERCC4 (ERCC excision repair 4, endonuclease catalytic subunit)
- F13A1 (coagulation factor XIII A chain)
- FAF1 (Fas associated factor 1)
- FAS (Fas cell surface death receptor)
- FCGR2B (Fc gamma receptor IIb)
- FMR1 (fragile X messenger ribonucleoprotein 1)
- FUS (FUS DNA/RNA binding protein)
- GABARAP (GABA type A receptor-associated protein)
- GRN (granulin precursor)
- HIF1A (hypoxia inducible factor 1 subunit alpha)
- HLA-B (major histocompatibility complex, class I, B)
- HM13 (histocompatibility minor 13)
- HMGB1 (high mobility group box 1)
- HRAS (HRas proto-oncogene, GTPase)
- HSP90AA1 (heat shock protein 90 alpha family class A member 1)
- ICAM1 (intercellular adhesion molecule 1)
- IDH1 (isocitrate dehydrogenase (NADP(+)) 1)
- IFNA1 (interferon alpha 1)
- IGF1 (insulin like growth factor 1)
- IGFBP2 (insulin like growth factor binding protein 2)
- IL1B (interleukin 1 beta)
- IL2 (interleukin 2)
- IRF4 (interferon regulatory factor 4)
- KCNMA1 (potassium calcium-activated channel subfamily M alpha 1)
- KEAP1 (kelch like ECH associated protein 1)
- KLK3 (kallikrein related peptidase 3)
- KMT2A (lysine methyltransferase 2A)
- LIPA (lipase A, lysosomal acid type)
- LMNA (lamin A/C)
- LRP8 (LDL receptor related protein 8)
- MAP3K8 (mitogen-activated protein kinase kinase kinase 8)
- MAPT (microtubule associated protein tau)
- MID1 (midline 1)
- MKI67 (marker of proliferation Ki-67)
- MMP2 (matrix metallopeptidase 2)
- NF1 (neurofibromin 1)
- NFKBIA (NFKB inhibitor alpha)
- NGF (nerve growth factor)
- NPPA (natriuretic peptide A)
- NTF4 (neurotrophin 4)
- OPA1 (OPA1 mitochondrial dynamin like GTPase)
- PCLO (piccolo presynaptic cytomatrix protein)
- PDCD10 (programmed cell death 10)
- PEBP1 (phosphatidylethanolamine binding protein 1)
- PLEK (pleckstrin)
- POLG (DNA polymerase gamma, catalytic subunit)
- PRNP (prion protein (Kanno blood group))
- PROM1 (prominin 1)
- PTCH1 (patched 1)
- RAD51 (RAD51 recombinase)
- RAF1 (Raf-1 proto-oncogene, serine/threonine kinase)
- RARRES2 (retinoic acid receptor responder 2)
- RNASEH1 (ribonuclease H1)
- RNF111 (ring finger protein 111)
- RYR1 (ryanodine receptor 1)
- S100B (S100 calcium binding protein B)
- SBDS (SBDS ribosome maturation factor)
- SHH (sonic hedgehog signaling molecule)
- SLBP (stem-loop histone mRNA binding protein)
- SLC6A4 (solute carrier family 6 member 4)
- SLC9A1 (solute carrier family 9 member A1)
- SNCA (synuclein alpha)
- SOD1 (superoxide dismutase 1)
- SQSTM1 (sequestosome 1)
- STAT1 (signal transducer and activator of transcription 1)
- SUFU (SUFU negative regulator of hedgehog signaling)
- SUMF1 (sulfatase modifying factor 1)
- SUOX (sulfite oxidase)
- SURF1 (SURF1 cytochrome c oxidase assembly factor)
- TARDBP (TAR DNA binding protein)
- TIMP1 (TIMP metallopeptidase inhibitor 1)
- TIMP2 (TIMP metallopeptidase inhibitor 2)
- TPH2 (tryptophan hydroxylase 2)
- TRAF6 (TNF receptor associated factor 6)
- UBE2G2 (ubiquitin conjugating enzyme E2 G2)
- UBTF (upstream binding transcription factor)
- UCP1 (uncoupling protein 1)
- UFM1 (ubiquitin fold modifier 1)
- WRN (WRN RecQ like helicase)
- ZFP36 (ZFP36 zinc finger CCCH-type)
